Phenotype: Mitral atresia
Species: Homo sapiens
Database: Human Phenotype Ontology gene annotations
Description: A congenital defect with failure to open of the mitral valve orifice.
Identifier: HP:0011560
Synonyms: Mitral valve atresia
Parent terms: is a Abnormal mitral valve morphology; is a Abnormal atrioventricular connection

Genes with this phenotype in their diseases (16):
- CCNQ (cyclin Q): Syndactyly-telecanthus-anogenital and renal malformations syndrome (ORPHA:140952, occasional)
- CIROZ (ciliated left-right organizer protein containing ZP-N domains): visceral heterotaxy 14 (OMIM:621080, 1/17)
- DAW1 (dynein assembly factor with WD repeats 1): ciliary dyskinesia, primary, 52 (OMIM:620570, 1/6)
- GJA1 (gap junction protein alpha 1): Hypoplastic left heart syndrome (ORPHA:2248, occasional)
- GNB2 (G protein subunit beta 2): neurodevelopmental disorder with hypotonia and dysmorphic facies (OMIM:619503, 1/12)
- LRPPRC (leucine rich pentatricopeptide repeat containing): congenital lactic acidosis, Saguenay-Lac-Saint-Jean type (OMIM:220111, 1/10)
- MCTP2 (multiple C2 and transmembrane domain containing 2): Distal deletion 15q syndrome (ORPHA:1596, occasional)
- MMP21 (matrix metallopeptidase 21): heterotaxy, visceral, 7, autosomal (OMIM:616749, 1/14)
- NKX2-5 (NK2 homeobox 5): Hypoplastic left heart syndrome (ORPHA:2248, occasional); Hypoplastic Left Heart Syndrome 2 (OMIM:614435)
- NOTCH1 (notch receptor 1): aortic valve disease 1 (OMIM:109730, 1/14)
- PLXND1 (plexin D1): congenital heart defects, multiple types, 9 (OMIM:620294, 1/4)
- SMAD2 (SMAD family member 2): congenital heart defects, multiple types, 8, with or without heterotaxy (OMIM:619657, 1/5)
- SMARCA4 (SWI/SNF related BAF chromatin remodeling complex subunit ATPase 4): intellectual disability, autosomal dominant 16 (OMIM:614609, 1/12)
- TRAF7 (TNF receptor associated factor 7): cardiac, facial, and digital anomalies with developmental delay (OMIM:618164, 1/7)
- UGGT1 (UDP-glucose glycoprotein glucosyltransferase 1): Congenital disorder of glycosylation, type IICC (OMIM:621381, 1/1)
- ZIC3 (Zic family zinc finger 3): heterotaxy, visceral, 1, X-linked (OMIM:306955, 2/11)
